microRNA set: regulation of peptidyl-serine phosphorylation (GO:0033135)
Species: Mus musculus
Database: miEAA, GO Annotations indirect mature

microRNAs (25):
mmu-miR-101b-3p, mmu-miR-132-3p, mmu-miR-144-3p, mmu-miR-149-5p, mmu-miR-155-5p, mmu-miR-15a-5p, mmu-miR-194-5p, mmu-miR-212-3p, mmu-miR-212-5p, mmu-miR-24-3p, mmu-miR-291b-3p, mmu-miR-30e-5p, mmu-miR-329-3p, mmu-miR-340-5p, mmu-miR-34b-5p, mmu-miR-350-3p, mmu-miR-362-3p, mmu-miR-362-5p, mmu-miR-377-3p, mmu-miR-451a, mmu-miR-669f-3p, mmu-miR-758-3p, mmu-miR-7b-5p, mmu-miR-875-5p, mmu-miR-9-5p
